YH-13
Homo sapiens, Enrichr library DepMap WG CRISPR Screens Broad CellLines 2019

Set type: genes whose CRISPR knockout reduces the fitness of a cancer cell line
Resource: https://depmap.org/

Genes (385):
ELMO2, NOA1, ARID1B, E2F3, BCCIP, MAP3K7, MRPL47, ARID1A, ZBTB7A, FIS1, COX19, MZF1, RPUSD4, TRIM49C, FBXW11, MARK2, UBE2J2, UFSP2, JUN, RHOA, CAMLG, MED31, H2BC3, MRPL37, ITGB1,
VPS4A, EAPP, ITGAV, BORCS8, PTPN1, AKR7A3, ATP5MG, ASB6, KIF15, FRG1, GGNBP2, HSPA8, ZNF593, COX10, SLBP, FNDC10, CDS2, INTS12, TMED10, ELF2, COX11, QRICH1, DDA1, EXOC2, STT3B,
CARM1, CHTF18, APC, B3GAT3, AP1G1, TMEM256, COX4I1, RNF31, VPS52, USP19, H2BC15, BRMS1, WWTR1, MAP2K7, KXD1, TPBGL, MET, MSL1, IRF2, TAF4, OVCA2, TM2D1, RHEB, DIDO1, PTMA,
COA5, RBFOX2, SETD5, ILK, ARHGAP1, GNB2, COP1, NCR2, VPS39, H3C1, KCTD10, VAPA, VCL, FOXC2, LMNA, POTEH, ORC2, SCNM1, RAB7A, TAF1A, ERCC4, ITGB5, EMC2, FOXK1, ATP6V0D1,
SUCO, MINDY2, ZNF506, TEPSIN, WARS2, H1-4, STK11, SYVN1, SNRPB2, BRIP1, FOXRED1, ACACA, TBL1XR1, SIVA1, PKN2, ATP5F1A, DPH2, DPH1, OST4, GTF3C3, UBE4B, ARHGEF7, RPP25L, RB1CC1, HCRTR1,
CERS2, OR4N2, SLC35B2, PLEKHM1, CYFIP1, ELAVL1, TM2D3, DDX19B, OPA1, TIPARP, FOSL1, CNEP1R1, UCHL5, MRPS28, TM7SF2, WBP1L, CDCA3, RSU1, MRPL51, DPPA5, SGPP1, MAP1LC3B, TUBB2A, DARS2, RELA,
MON2, SLC6A19, PITRM1, NDUFA9, GAB1, DET1, ZNF622, ARHGDIA, TMT1A, MRPL44, SOX15, ATP2C1, MCM10, NDUFAF7, ADAT3, UBE2G2, CHD1, CCAR2, PDE12, PCNT, FGFR1OP2, EXT1, ZNF100, PTCD1, NDUFB7,
PTAR1, H2AC7, CLK2, MAPRE1, OGFOD1, CSH2, UBE2S, PPP1R14B, COMMD8, STUB1, COMMD3, UBE2O, ACOT12, TMEM165, USP17L5, MRPS2, EXO1, NDUFS1, FZR1, SHLD1, SLC6A3, PLEKHN1, DAXX, KRTAP10-9, CTDNEP1,
MTG1, NDUFV1, PAK2, TGFBR1, NSMCE4A, MT2A, PI4KB, SPDYE1, ARPC2, TMEM82, CCDC144NL, TAPT1, NDUFA10, MTERF4, HSD11B2, WASHC3, LIMS1, CPD, ZFP36L1, KIF18B, WDR83, NDUFS3, SAP130, PRAMEF5, GATC,
FURIN, PCNX3, CRK, WASF2, LRWD1, FAM120A2P, MXRA7, POLG, AP1M1, WASHC4, ARID3A, ANKRD17, DDRGK1, BCL10, SLC35G6, PUM1, MRPL23, TRMT10C, SLC25A22, MRPL24, RAPGEF1, ELOVL1, TWF1, CCDC144A, COQ5,
OR1E2, TREML2, TSSK4, MRPL46, PRAMEF17, SCO1, BRPF1, DSCC1, ZNFX1, COA6, LIN54, SET, UPF3A, ACD, TRIT1, C16orf86, SPTSSA, CNOT7, AUP1, EXT2, CRAMP1, SP2, PSAT1, PFDN4, ACTR3,
ATP5PB, GTPBP10, YTHDF2, SEPHS1, MOK, VPS16, TRMT6, COG7, PNISR, TM9SF2, B3GALT6, TSSK3, DPF2, ZFR, BBLN, VPS54, TMEM240, PYURF, DLG5, MRM2, PARN, MAEA, STN1, NDUFC2, AP1G2,
CDC42EP2, BLTP2, NSUN4, AAAS, NDUFS8, GTSE1, SOCS3, CDC25B, MARCHF6, ABHD17A, TEAD3, MRPS18C, TRIO, NDUFAF1, DNMT1, UBALD1, ABI1, GADD45GIP1, NDUFB3, GPHRA, POLR1G, ASF1A, FANCA, COQ7, DERL2,
CUL7, C3orf38, ARMC5, MIDN, MRPL22, TERT, TRAPPC13, GOLGA6B, HNRNPA0, LUC7L2, BRAT1, SURF4, GANAB, DOLPP1, MGAT1, RIF1, PDGFRA, GGT1, GTF2H2, RMND5A, ATP5PO, CTAGE9, PTTG1, FGFR1, TRMT61A,
MRPL48, PABIR1, RAB35, H4C12, ANKRD11, PTPRU, DHX30, TM2D2, IKBKB, TVP23C, DCAF4, KHDC4, ADAR, RNASEH2A, CMIP, BACC1, SRRD, RFC1, TEFM, TAF3, BCL2L2, ALG12, BRD8, SMARCA5, ARPC5,
KIF2C, ARMH3, RAD1, YAP1, PDS5A, WDR83OS, CARD10, DLGAP5, CNTROB, PHF23
